Organism: Homo sapiens
Source: Harmonizome dataset DisGeNET Gene-Disease Associations
Set type: disease
Association: gene-disease associations curated from genetic association studies
Measurement: genetic association by data aggregation from genome-wide association and other genetic association studies

Genes (14):
RBCK1 NDUFB9 SALL1 DACH1 CDCA8 EYA1 EYA2 TFAP2A OTX2 AFP SIX5 EYA4 SIX1 SHARPIN

Set: Branchio-Oto-Renal Syndrome
Link: https://www.disgenet.org/browser/0/1/0/C0265234
